GO term: secalciferol 1-monooxygenase activity
Species: Macaca mulatta
Database: Gene Ontology annotations
Description: Catalysis of the reaction:2 H+ + O2 + 2 reduced [adrenodoxin] + secalciferol = calcitetrol + H2O + 2 oxidized [adrenodoxin].
Identifier: GO:0062185
Parent terms: is a monooxygenase activity
Aspect: molecular function
Evidence codes: IEA electronic annotation

Genes annotated directly (1):
- CYP27B1 (cytochrome P450 family 27 subfamily B member 1): enables, IEA
